Organism: Homo sapiens
Source: Gene Ontology annotations
Aspect: biological process
Evidence codes: IEA electronic annotation; IMP mutant phenotype

Genes annotated directly (1):
- CDC20 (cell division cycle 20): involved in, IMP PMID:32666501; IEA

GO term: metaphase/anaphase transition of meiosis I
The cell cycle process in which a cell progresses from metaphase to anaphase as part of meiosis I.
Identifier: GO:1990949
Synonyms: meiosis I metaphase/anaphase transition
Parent terms: is a metaphase/anaphase transition of meiotic cell cycle; is a meiosis I cell cycle process
